Organism: Homo sapiens
Source: Enrichr library UK Biobank GWAS v1
Set type: genes mapped to variants associated with a trait
Resource: https://www.ukbiobank.ac.uk/tag/gwas/

Genes (10):
HLA-C, OR10C1, TRIM39, C2, HLA-B, TRIM27, DSCAM, HLA-DQA1, SKIC2, DDR1

Set: Medication dovonex 20003 1140864184
